Disease: X-linked spermatogenic failure 4
Species: Drosophila melanogaster
Database: Alliance of Genome Resources disease annotations
Description: A spermatogenic failure characterized by azoospermia or oligoasthenoteratozoospermia that has material basis in hemizygous mutation in the GCNA gene on chromosome Xq13.1.
Identifier: DOID:0070595
Synonyms: SPGFX4
Parent terms: is a X-linked monogenic disease; is a spermatogenic failure
Evidence codes: IEA electronic annotation

Associated genes (3):
- CG2694 (uncharacterized protein): implicated via orthology, IEA based on GCNA (Hsa)
- CG11322 (uncharacterized protein): implicated via orthology, IEA based on GCNA (Hsa)
- Gcna (Germ cell nuclear acidic peptidase): implicated via orthology, IEA based on GCNA (Hsa)
